GO term: positive regulation of flocculation
Species: Aspergillus nidulans FGSC A4
Database: Gene Ontology annotations
Description: Any process that activates or increases the frequency, rate or extent of flocculation.
Identifier: GO:1900735
Synonyms: up regulation of flocculation; up regulation of flocculation via cell wall protein-carbohydrate interaction; up-regulation of flocculation; up-regulation of flocculation via cell wall protein-carbohydrate interaction; upregulation of flocculation; upregulation of flocculation via cell wall protein-carbohydrate interaction
Parent terms: is a positive regulation of cell-cell adhesion; is a regulation of flocculation
Regulates: positively regulates flocculation
Aspect: biological process
Evidence codes: IEA electronic annotation

Genes annotated directly (1):
- samB (protein samB): involved in, IEA
